Organism: Homo sapiens
Source: Enrichr library lncHUB lncRNA Co-Expression
Set type: genes whose expression correlates most with the named gene across public RNA-seq samples
Resource: https://amp.pharm.mssm.edu/lnchub/

Genes (100):
- SPRY4 (sprouty RTK signaling antagonist 4)
- TRIM51 (tripartite motif-containing 51)
- TNFRSF19 (TNF receptor superfamily member 19)
- TMPRSS9 (transmembrane serine protease 9)
- PCMTD2 (protein-L-isoaspartate (D-aspartate) O-methyltransferase domain containing 2)
- CLEC12B (C-type lectin domain family 12 member B)
- EYA1 (EYA transcriptional coactivator and phosphatase 1)
- TTL (tubulin tyrosine ligase)
- MIA-RAB4B (MIA-RAB4B readthrough (NMD candidate))
- EMILIN1 (elastin microfibril interfacer 1)
- HMG20A (high mobility group 20A)
- NFATC2 (nuclear factor of activated T cells 2)
- MIA (MIA SH3 domain containing)
- LCTL (lactase like)
- LOXL3 (lysyl oxidase like 3)
- SORCS1 (sortilin related VPS10 domain containing receptor 1)
- LHFPL1 (LHFPL tetraspan subfamily member 1)
- ST3GAL6 (ST3 beta-galactoside alpha-2,3-sialyltransferase 6)
- CTHRC1 (collagen triple helix repeat containing 1)
- ZNF697 (zinc finger protein 697)
- SRGAP2 (SLIT-ROBO Rho GTPase activating protein 2)
- MOSMO (modulator of smoothened)
- CLEC1A (C-type lectin domain family 1 member A)
- PPM1F (protein phosphatase, Mg2+/Mn2+ dependent 1F)
- ETV5 (ETS variant transcription factor 5)
- CNIH3 (cornichon family AMPA receptor auxiliary protein 3)
- SNUPN (snurportin 1)
- ITGA10 (integrin subunit alpha 10)
- ITIH6 (inter-alpha-trypsin inhibitor heavy chain family member 6)
- OR5J2 (olfactory receptor family 5 subfamily J member 2)
- PACSIN2 (protein kinase C and casein kinase substrate in neurons 2)
- EFCAB9 (EF-hand calcium binding domain 9)
- LOXL4 (lysyl oxidase like 4)
- COL19A1 (collagen type XIX alpha 1 chain)
- CHURC1-FNTB (CHURC1-FNTB readthrough)
- CSPG4 (chondroitin sulfate proteoglycan 4)
- SLC24A5 (solute carrier family 24 member 5)
- SRPX (sushi repeat containing protein X-linked)
- POLR1B (RNA polymerase I subunit B)
- HTRA2 (HtrA serine peptidase 2)
- BIN3 (bridging integrator 3)
- ALX1 (ALX homeobox 1)
- RXRG (retinoid X receptor gamma)
- LRRC52 (leucine rich repeat containing 52)
- PPFIBP1 (PPFIB scaffold protein 1)
- HAPLN1 (hyaluronan and proteoglycan link protein 1)
- IZUMO3 (IZUMO family member 3)
- FLOT1 (flotillin 1)
- FOXD3 (forkhead box D3)
- B4GALT6 (beta-1,4-galactosyltransferase 6)
- CHST11 (carbohydrate sulfotransferase 11)
- GDNF (glial cell derived neurotrophic factor)
- AKAP6 (A-kinase anchoring protein 6)
- SOX10 (SRY-box transcription factor 10)
- CALU (calumenin)
- RELN (reelin)
- MELTF (melanotransferrin)
- OPN1SW (opsin 1, short wave sensitive)
- SERPINE2 (serpin family E member 2)
- OTOL1 (otolin 1)
- FARP2 (FERM, ARH/RhoGEF and pleckstrin domain protein 2)
- STK10 (serine/threonine kinase 10)
- SLC20A1 (solute carrier family 20 member 1)
- RLBP1 (retinaldehyde binding protein 1)
- FCGR2A (Fc gamma receptor IIa)
- HMCN1 (hemicentin 1)
- AGMO (alkylglycerol monooxygenase)
- LIF (LIF interleukin 6 family cytokine)
- TBC1D21 (TBC1 domain family member 21)
- CD276 (CD276 molecule)
- FBXO22 (F-box protein 22)
- SRGAP2C (SLIT-ROBO Rho GTPase activating protein 2C)
- ITGB3 (integrin subunit beta 3)
- BMP8B (bone morphogenetic protein 8b)
- PHGDH (phosphoglycerate dehydrogenase)
- OTOGL (otogelin like)
- FNTB (farnesyltransferase, CAAX box, subunit beta)
- CDH19 (cadherin 19)
- BFSP1 (beaded filament structural protein 1)
- TRAF1 (TNF receptor associated factor 1)
- CHST6 (carbohydrate sulfotransferase 6)
- PTPN9 (protein tyrosine phosphatase non-receptor type 9)
- ARAP1 (ArfGAP with RhoGAP domain, ankyrin repeat and PH domain 1)
- INPP5F (inositol polyphosphate-5-phosphatase F)
- UCN2 (urocortin 2)
- LENEP (lens epithelial protein)
- SH3TC2 (SH3 domain and tetratricopeptide repeats 2)
- SOX5 (SRY-box transcription factor 5)
- PLOD3 (procollagen-lysine,2-oxoglutarate 5-dioxygenase 3)
- LAMA4 (laminin subunit alpha 4)
- P2RX6 (purinergic receptor P2X 6)
- SH3KBP1 (SH3 domain containing kinase binding protein 1)
- EYA4 (EYA transcriptional coactivator and phosphatase 4)
- WWTR1 (WW domain containing transcription regulator 1)
- MGAT5 (alpha-1,6-mannosylglycoprotein 6-beta-N-acetylglucosaminyltransferase)
- CFAP20DC (CFAP20 domain containing)
- SH2B3 (SH2B adaptor protein 3)
- WDR46 (WD repeat domain 46)
- CTXND1 (cortexin domain containing 1)
- F2R (coagulation factor II thrombin receptor)

Gene list: LINC00326
